APOC3
Homo sapiens, miEAA, NPInter mature

microRNAs (13):
- hsa-miR-1912-3p
- hsa-miR-620
- hsa-miR-4254
- hsa-miR-1286
- hsa-miR-34c-3p
- hsa-miR-1224-3p
- hsa-miR-28-3p
- hsa-miR-486-3p
- hsa-miR-708-3p
- hsa-miR-940
- hsa-miR-3134
- hsa-miR-711
- hsa-miR-4308
